Organism: Homo sapiens
Source: DGIdb

Targets (21):
- PDGFRB (platelet derived growth factor receptor beta): inhibitor; MyCancerGenome, TALC, TdgClinicalTrial
- UGT1A10 (UDP glucuronosyltransferase family 1 member A10): PharmGKB
- FLT1 (fms related receptor tyrosine kinase 1): inhibitor; CancerCommons, ChEMBL, MyCancerGenome, MyCancerGenomeClinicalTrial, PharmGKB, TALC, TdgClinicalTrial
- FLT4 (fms related receptor tyrosine kinase 4): inhibitor; CancerCommons, ChEMBL, MyCancerGenome, MyCancerGenomeClinicalTrial, TALC, TdgClinicalTrial
- KDR (kinase insert domain receptor): inhibitor; CancerCommons, ChEMBL, GuideToPharmacology, MyCancerGenome, MyCancerGenomeClinicalTrial, PharmGKB, TALC, TTD, TdgClinicalTrial
- ABCG2 (ATP binding cassette subfamily G member 2 (JR blood group)): PharmGKB
- PDGFB (platelet derived growth factor subunit B): inhibitor; CancerCommons
- VHL (von Hippel-Lindau tumor suppressor): CGI, JAX-CKB
- UGT1A8 (UDP glucuronosyltransferase family 1 member A8): PharmGKB
- UGT1A9 (UDP glucuronosyltransferase family 1 member A9): PharmGKB
- TP53 (tumor protein p53): JAX-CKB
- PLK4 (polo like kinase 4): inhibitor; GuideToPharmacology
- BRAF (B-Raf proto-oncogene, serine/threonine kinase): JAX-CKB
- CD274 (CD274 molecule): JAX-CKB
- KIT (KIT proto-oncogene, receptor tyrosine kinase): inhibitor; CancerCommons, JAX-CKB, MyCancerGenome, TALC, TdgClinicalTrial
- OR2B11 (olfactory receptor family 2 subfamily B member 11): PharmGKB
- PDGFRA (platelet derived growth factor receptor alpha): TdgClinicalTrial
- ABL1 (ABL proto-oncogene 1, non-receptor tyrosine kinase): CGI, PharmGKB
- YES1 (YES proto-oncogene 1, Src family tyrosine kinase): DTC
- HIF1A (hypoxia inducible factor 1 subunit alpha): PharmGKB
- UGT1A7 (UDP glucuronosyltransferase family 1 member A7): PharmGKB

Compound: AXITINIB
